Organism: Homo sapiens
Source: Human Phenotype Ontology gene annotations

Genes with this phenotype in their diseases (9):
- MRAS (muscle RAS oncogene homolog): Noonan syndrome 11 (OMIM:618499, 1/2)
- LZTR1 (leucine zipper like post translational regulator 1): Noonan syndrome 10 (OMIM:616564, 4/7); Noonan syndrome 2 (OMIM:605275, 4/7)
- FGFR3 (fibroblast growth factor receptor 3): severe achondroplasia-developmental delay-acanthosis nigricans syndrome (OMIM:616482, 1/4)
- C1R (complement C1r): Ehlers-Danlos syndrome, periodontal type 1 (OMIM:130080)
- PLOD1 (procollagen-lysine,2-oxoglutarate 5-dioxygenase 1): Ehlers-Danlos syndrome, kyphoscoliotic type 1 (OMIM:225400)
- FGFR2 (fibroblast growth factor receptor 2): Beare-Stevenson cutis gyrata syndrome (OMIM:123790, 1/1)
- ATP6V0A2 (ATPase H+ transporting V0 subunit a2): wrinkly skin syndrome (OMIM:278250)
- ZNF469 (zinc finger protein 469): brittle cornea syndrome 1 (OMIM:229200)
- RIT1 (Ras like without CAAX 1): Noonan syndrome 8 (OMIM:615355, 10/19)

Phenotype: Palmoplantar cutis laxa
Loose, wrinkled skin of hands and feet.
Identifier: HP:0007517
Synonyms: Excessive wrinkled skin of palms and soles; Furrowed palms and soles; Increased wrinkles of palms and soles; Wrinkled palms and soles; Wrinkled skin of hands and feet
Parent terms: is a Cutis laxa; is a Excessive wrinkling of palmar skin; is a Abnormality of the plantar skin of foot
